Organism: Homo sapiens
Source: LncTarD

Positively regulated targets (5):
- ATG14 (autophagy related 14): Atherosclerosis, ceRNA(miR-195-5p), cell proliferation(+); PMID 32626936
- FOXO1 (forkhead box O1): Kidney disease, ceRNA(miR-155-5p), cell proliferation(-);ECM accumulation(-);inflammatory response(-); PMID 32868076
- MAP3K3 (mitogen-activated protein kinase kinase kinase 3): Ovarian cancer, ceRNA(miR-188-5p), cell growth(+); PMID 34887384
- PTEN (phosphatase and tensin homolog): Endometrial cancer, ceRNA(miR-216a), cell invasion(-);cell migration(-); PMID 32293505
- TLR4 (toll like receptor 4): Cardiac hypertrophy, interact with protein, cancer progression(+); PMID 31220774

Negatively regulated targets (1):
- MIR130A (microRNA 130a): Osteoarthritis, DNA methylation, cell proliferation(-); PMID 32388751

Regulator (lncRNA or gene): CTBP1-DT (CTBP1 divergent transcript)
